Organism: Homo sapiens
Source: Human Phenotype Ontology gene annotations

Genes with this phenotype in their diseases (7):
- AMER1 (APC membrane recruitment protein 1): Osteopathia striata-cranial sclerosis syndrome (ORPHA:2780, very frequent)
- ATP7A (ATPase copper transporting alpha): Occipital horn syndrome (ORPHA:198, occasional)
- B3GALT6 (beta-1,3-galactosyltransferase 6): spondyloepimetaphyseal dysplasia with joint laxity, type 1, with or without fractures (OMIM:271640, 5/5)
- CTNNB1 (catenin beta 1): Osteopathia striata-cranial sclerosis syndrome (ORPHA:2780, very frequent)
- GUSB (glucuronidase beta): mucopolysaccharidosis type 7 (OMIM:253220, 1/1)
- RNU4ATAC (RNA, U4atac small nuclear): Microcephalic osteodysplastic primordial dwarfism types I and III (ORPHA:2636, very frequent)
- SMAD4 (SMAD family member 4): Myhre syndrome (ORPHA:2588, very frequent)

Phenotype: Large iliac wing
Increased size of the ilium ala.
Identifier: HP:0008818
Synonyms: Large iliac wings
Parent terms: is a Abnormal iliac wing morphology
